Structure: thyroid primordium endoderm
Species: Mus musculus
Database: Alliance of Genome Resources curated wild-type expression
Identifier: EMAPA:25357
Parent terms: is a gut endoderm; part of thyroid primordium
Aspect: anatomical structure

Genes expressed here (4):
- Cdh1 (cadherin 1): (TS17, immunohistochemistry) PMID:21924257; (TS17, immunohistochemistry) PMID:35140269; 1 more
- Fgfr3 (fibroblast growth factor receptor 3): (TS13, RNA in situ) PMID:19389367; (TS15, RNA in situ) PMID:19389367
- Nkx2-1 (NK2 homeobox 1): (TS13, RNA in situ) PMID:15328022; (TS15, immunohistochemistry) PMID:19389367; 2 more
- Sox9 (SRY (sex determining region Y)-box 9): (TS17, immunohistochemistry) PMID:35140269; (TS15, immunohistochemistry) PMID:35140269
